Organism: Caenorhabditis elegans
Source: Alliance of Genome Resources curated wild-type expression

Genes expressed here (21):
- rskd-1 (PX domain-containing protein): (Nematoda Life Stage, in situ reporter) PMID:11997343
- pat-10 (EF-hand domain-containing protein): (Nematoda Life Stage, immunohistochemistry) PMID:10402470; (Nematoda Life Stage, in situ reporter) PMID:10402470
- skp-1 (mammalian SKIP (Ski interacting protein) homolog): (Nematoda Life Stage, in situ reporter) PMID:12084813
- phaf-1 (PHAF1 protein T01G9.2): (L4 larva Ce, in situ reporter) PMID:38869949; (L1 larva Ce, in situ reporter) PMID:38869949; 1 more
- sms-1 (Phosphatidylcholine:ceramide cholinephosphotransferase 1): (Nematoda Life Stage, in situ reporter) PMID:27711049
- phf-5 (PHD finger-like domain-containing protein 5A): (Nematoda Life Stage, in situ reporter) PMID:12359262
- cah-4 (Alpha-carbonic anhydrase domain-containing protein): (Nematoda Life Stage, in situ reporter) PMID:22245567
- oga-1 (protein O-GlcNAcase): (Nematoda Life Stage, in situ reporter) PMID:20576486
- emb-9 (Collagen alpha-1(IV) chain): (Nematoda Life Stage, immunohistochemistry) PMID:9166416
- drp-1 (Dynamin-1-like protein drp-1): (Nematoda Life Stage, in situ reporter) PMID:10619028
- unc-27 (Troponin I 2): (Nematoda Life Stage, in situ reporter) PMID:23229311
- R12E2.7 (uncharacterized protein): (Nematoda Life Stage, in situ reporter) PMID:11997343
- iff-2 (Eukaryotic translation initiation factor 5A-2): (Nematoda Life Stage, in situ reporter) PMID:11997343
- mps-2 (MiRP K channel accessory Subunit): (adult Ce, in situ reporter) PMID:33259792
- bir-1 (Chromosomal passenger complex protein bir-1): (Nematoda Life Stage, in situ reporter) PMID:12084813
- tni-1 (Troponin I 1): (Nematoda Life Stage, in situ reporter) PMID:23229311
- R13H4.5 (F-box domain-containing protein): (Nematoda Life Stage, in situ reporter) PMID:11997343
- let-2 (Collagen alpha-2(IV) chain): (Nematoda Life Stage, immunohistochemistry) PMID:9166416
- tni-3 (Troponin I 3): (Nematoda Life Stage, in situ reporter) PMID:21611156; (Nematoda Life Stage, in situ reporter) PMID:23229311
- tag-30 (BTB domain-containing protein): (Nematoda Life Stage, immunohistochemistry) PMID:9442110
- sel-2 (Putative neurobeachin homolog): (Nematoda Life Stage, in situ reporter) PMID:11997343

Structure: rectal muscle
muscle that controls hermaphrodite rectal opening.
Identifier: WBbt:0005803
Synonyms: anal muscle
Parent terms: is a Tissue; part of rectum
